response to oxidative stress
Aspergillus nidulans FGSC A4, Gene Ontology annotations

Any process that results in a change in state or activity of a cell or an organism (in terms of movement, secretion, enzyme production, gene expression, etc.) as a result of oxidative stress, a state often resulting from exposure to high levels of reactive oxygen species, e.g. superoxide anions, hydrogen peroxide (H2O2), and hydroxyl radicals.

Identifier: GO:0006979
Parent terms: is a response to stress
Child terms with annotated genes: response to reactive oxygen species (18); cellular response to oxidative stress (63)
Aspect: biological process
Evidence codes: IBA biological aspect of ancestor; IEA electronic annotation

Genes annotated directly (4):
- oxr1: involved in, IBA
- rtc5: involved in, IBA
- catB: involved in, IBA; IEA
- catA (catalase catA): involved in, IBA; IEA

Genes annotated directly: involved in, IEA (11):
- AN5440
- ANIA_05028 (protein ppoC)
- svf1
- ppoA
- fgaCat (catalase catC)
- ANIA_06320 (protein ppoB)
- ANIA_01932 (peptide-methionine (R)-S-oxide reductase)
- ccp1
- ANIA_08553 (catalase)
- ANIA_02846 (protein gpxA)
- katG

Further genes annotated to more specific terms (57):
sitA sodA ANIA_04304 sod2 ANIA_10223 tah18 prxA rsmA ANIA_05324 ANIA_06045 sidA srrA pim1 ANIA_04747 ANIA_07029 ANIA_03065 ANIA_07668 napA ANIA_01131 tpsA ANIA_10562 ANIA_08837 ANIA_02030 ANIA_00785 glr1
cmkA trr1 sakA rgsA get3 ANIA_04010 ANIA_00879 ANIA_06024 ANIA_11510 ANIA_08860 ANIA_00836 ANIA_05046 sidC sskA ANIA_04215 ANIA_02343 mpkC ANIA_07335 ANIA_01853 atfA ste20 ANIA_04483 hdaA schA ANIA_03973
ANIA_03687 ANIA_02269 AN1805 ANIA_08080 ANIA_05611 ANIA_04301 ANIA_09464
